Phenotype: embryonic lethality prior to organogenesis (part 1 of 2)
Species: Mus musculus
Database: Mouse Genome Informatics, Mammalian Phenotype annotations of single-gene genotypes
Description: death prior to the completion of embryo turning (Mus: E9-9.5)
Identifier: MP:0013292
Parent terms: is a embryonic lethality prior to tooth bud stage
Child terms with annotated genes: embryonic lethality before implantation (241); embryonic lethality at implantation (48); embryonic lethality between implantation and placentation (595); embryonic lethality prior to organogenesis, complete penetrance (801); embryonic lethality prior to organogenesis, incomplete penetrance (101)
Further genes annotated only to more specific terms: 672

Genes whose perturbation gives this phenotype (563):
- Exosc8: Exosc8<tm1.1(KOMP)Vlcg>/Exosc8<tm1.1(KOMP)Vlcg>
- Washc3: Washc3<tm1.1(KOMP)Vlcg>/Washc3<tm1.1(KOMP)Vlcg>
- Lrr1: Lrr1<em1(IMPC)H>/Lrr1<em1(IMPC)H>
- Abcf1: Abcf1<Gt(XK097)Byg>/Abcf1<Gt(XK097)Byg> PMID:28542262
- Rbm22: Rbm22<em1(IMPC)Mbp>/Rbm22<em1(IMPC)Mbp>; Rbm22<tm1.1(KOMP)Vlcg>/Rbm22<tm1.1(KOMP)Vlcg>
- Wars2 (tryptophanyl tRNA synthetase 2 (mitochondrial)): Wars2<tm1.1(KOMP)Vlcg>/Wars2<tm1.1(KOMP)Vlcg>
- Aasdhppt: Aasdhppt<tm1.1(KOMP)Vlcg>/Aasdhppt<tm1.1(KOMP)Vlcg>
- Kti12: Kti12<tm1.1(KOMP)Vlcg>/Kti12<tm1.1(KOMP)Vlcg>
- Tomm22: Tomm22<em1(IMPC)J>/Tomm22<em1(IMPC)J>
- Atr: Atr<tm1b(KOMP)Wtsi>/Atr<tm1b(KOMP)Wtsi>
- Orc6: Orc6<em1(IMPC)J>/Orc6<em1(IMPC)J>
- Aamp: Aamp<em1(IMPC)J>/Aamp<em1(IMPC)J>
- Cog7: Cog7<tm1b(EUCOMM)Hmgu>/Cog7<tm1b(EUCOMM)Hmgu>
- Sptb: Sptb<em1(IMPC)J>/Sptb<em1(IMPC)J>
- Extl3: Extl3<em1(IMPC)Mbp>/Extl3<em1(IMPC)Mbp>
- Ap2s1: Ap2s1<em1(IMPC)Tcp>/Ap2s1<em1(IMPC)Tcp>
- Isca1 (iron-sulfur cluster assembly 1): Isca1<tm1b(KOMP)Wtsi>/Isca1<tm1b(KOMP)Wtsi>
- Dbf4: Dbf4<tm1b(KOMP)Wtsi>/Dbf4<tm1b(KOMP)Wtsi>
- Ddx1: Ddx1<tm1b(EUCOMM)Hmgu>/Ddx1<tm1b(EUCOMM)Hmgu>
- Atl2: Atl2<tm2b(EUCOMM)Hmgu>/Atl2<tm2b(EUCOMM)Hmgu>
- Cog5 (component of oligomeric golgi complex 5): Cog5<em1(IMPC)Ccpcz>/Cog5<em1(IMPC)Ccpcz>
- Anapc1: Anapc1<em1(IMPC)J>/Anapc1<em1(IMPC)J>
- Nkapd1: Nkapd1<em1(IMPC)Mbp>/Nkapd1<em1(IMPC)Mbp>
- Dhx16: Dhx16<tm1b(EUCOMM)Wtsi>/Dhx16<tm1b(EUCOMM)Wtsi>
- Nup133: Nup133<tm1b(EUCOMM)Wtsi>/Nup133<tm1b(EUCOMM)Wtsi>
- Exosc2: Exosc2<em1(IMPC)J>/Exosc2<em1(IMPC)J>
- Naa25 (N(alpha)-acetyltransferase 25, NatB auxiliary subunit): Naa25<em1(IMPC)Tcp>/Naa25<em1(IMPC)Tcp>
- Ciao2b (cytosolic iron-sulfur assembly component 2B): Ciao2b<em1(IMPC)Ccpcz>/Ciao2b<em1(IMPC)Ccpcz>
- Sptlc2: Sptlc2<em1(IMPC)Bay>/Sptlc2<em1(IMPC)Bay>
- Srp9: Srp9<tm1.1(KOMP)Vlcg>/Srp9<tm1.1(KOMP)Vlcg>
- Tomm20: Tomm20<em1(IMPC)J>/Tomm20<em1(IMPC)J>
- Ndufaf7: Ndufaf7<Gt(430C7)Cmhd>/Ndufaf7<Gt(430C7)Cmhd> PMID:24838397
- Kat8: Kat8<em1(IMPC)Mbp>/Kat8<em1(IMPC)Mbp>
- Snapc1: Snapc1<tm1b(KOMP)Mbp>/Snapc1<tm1b(KOMP)Mbp>
- Anapc4: Anapc4<tm1b(EUCOMM)Wtsi>/Anapc4<tm1b(EUCOMM)Wtsi>
- Taf6: Taf6<tm1b(EUCOMM)Hmgu>/Taf6<tm1b(EUCOMM)Hmgu>
- Cdc20: Cdc20<tm1.1(KOMP)Vlcg>/Cdc20<tm1.1(KOMP)Vlcg>
- Dnajc2 (DnaJ heat shock protein family (Hsp40) member C2): Dnajc2<em1(IMPC)J>/Dnajc2<em1(IMPC)J>
- Pom121: Pom121<tm1b(EUCOMM)Wtsi>/Pom121<tm1b(EUCOMM)Wtsi>
- Rhbdl1: Rhbdl1<tm1.1(KOMP)Vlcg>/Rhbdl1<tm1.1(KOMP)Vlcg>
- Ube2n: Ube2n<em1(IMPC)Ccpcz>/Ube2n<em1(IMPC)Ccpcz>
- Cog4: Cog4<em1(IMPC)Bay>/Cog4<em1(IMPC)Bay>
- Zdhhc16: Zdhhc16<tm1b(EUCOMM)Hmgu>/Zdhhc16<tm1b(EUCOMM)Hmgu>
- Riok2: Riok2<tm1b(KOMP)Wtsi>/Riok2<tm1b(KOMP)Wtsi>
- Paf1: Paf1<em1(IMPC)J>/Paf1<em1(IMPC)J>
- Mepce: Mepce<tm1.1(KOMP)Vlcg>/Mepce<tm1.1(KOMP)Vlcg>
- Rcc1l: Rcc1l<m1Dgr>/Rcc1l<m1Dgr> PMID:28746876
- Actr8: Actr8<tm1.1(KOMP)Vlcg>/Actr8<tm1.1(KOMP)Vlcg>
- Yars1: Yars1<tm1b(KOMP)Wtsi>/Yars1<tm1b(KOMP)Wtsi>
- Dhfr: Dhfr<tm1b(EUCOMM)Wtsi>/Dhfr<tm1b(EUCOMM)Wtsi>
- Rer1: Rer1<tm1.1(KOMP)Vlcg>/Rer1<tm1.1(KOMP)Vlcg>
- Rcc1: Rcc1<em1(IMPC)Tcp>/Rcc1<em1(IMPC)Tcp>
- Alas1: Alas1<em1(IMPC)Mbp>/Alas1<em1(IMPC)Mbp>
- Pole2: Pole2<em1(IMPC)Mbp>/Pole2<em1(IMPC)Mbp>
- Chordc1: Chordc1<em1(IMPC)Mbp>/Chordc1<em1(IMPC)Mbp>
- Atp5f1e: Atp5f1e<tm1b(EUCOMM)Wtsi>/Atp5f1e<tm1b(EUCOMM)Wtsi>
- Chd8: Chd8<em1(IMPC)Mbp>/Chd8<em1(IMPC)Mbp>
- Sec31a: Sec31a<em3(IMPC)H>/Sec31a<em3(IMPC)H>
- Gins4: Gins4<tm1b(EUCOMM)Hmgu>/Gins4<tm1b(EUCOMM)Hmgu>
- Rnf40: Rnf40<em1(IMPC)J>/Rnf40<em1(IMPC)J>
- U2af2: U2af2<em1(IMPC)J>/U2af2<em1(IMPC)J>
- Mrpl47: Mrpl47<tm1.1(KOMP)Vlcg>/Mrpl47<tm1.1(KOMP)Vlcg>
- Cmtr1 (cap methyltransferase 1): Cmtr1<em1(IMPC)J>/Cmtr1<em1(IMPC)J>
- Rfc2: Rfc2<em1(IMPC)J>/Rfc2<em1(IMPC)J>
- Prpf18: Prpf18<tm1.1(KOMP)Vlcg>/Prpf18<tm1.1(KOMP)Vlcg>
- Trp53bp2: Trp53bp2<tm1b(EUCOMM)Hmgu>/Trp53bp2<tm1b(EUCOMM)Hmgu>
- Bud23: Bud23<em2(IMPC)H>/Bud23<em2(IMPC)H>
- Ccnq: Ccnq<tm1.1(KOMP)Vlcg>/Ccnq<tm1.1(KOMP)Vlcg>
- Urb1: Urb1<em1(IMPC)Bay>/Urb1<em1(IMPC)Bay>
- Cherp: Cherp<em1(IMPC)J>/Cherp<em1(IMPC)J>
- Wdr74: Wdr74<em1(IMPC)J>/Wdr74<em1(IMPC)J>
- Cdan1: Cdan1<tm1b(KOMP)Wtsi>/Cdan1<tm1b(KOMP)Wtsi>
- Smg5: Smg5<em1(IMPC)Mbp>/Smg5<em1(IMPC)Mbp>
- Eomes: Eomes<tm1b(EUCOMM)Wtsi>/Eomes<tm1b(EUCOMM)Wtsi>
- Cct8: Cct8<em1(IMPC)J>/Cct8<em1(IMPC)J>
- Kin: Kin<em1(IMPC)J>/Kin<em1(IMPC)J>
- Znhit6: Znhit6<em1(IMPC)Mbp>/Znhit6<em1(IMPC)Mbp>
- Eif1ad: Eif1ad<tm1b(EUCOMM)Hmgu>/Eif1ad<tm1b(EUCOMM)Hmgu>
- Ints3: Ints3<em1(IMPC)J>/Ints3<em1(IMPC)J>
- Nelfa: Nelfa<em1(IMPC)Tcp>/Nelfa<em1(IMPC)Tcp>
- Sugt1: Sugt1<Gt(RRS405)Byg>/Sugt1<Gt(RRS405)Byg> PMID:25985210; Sugt1<tm1b(KOMP)Wtsi>/Sugt1<tm1b(KOMP)Wtsi>
- Hspa5: Hspa5<tm1.1(KOMP)Vlcg>/Hspa5<tm1.1(KOMP)Vlcg>
- Cdk12 (cyclin dependent kinase 12): Cdk12<em1(IMPC)Tcp>/Cdk12<em1(IMPC)Tcp>
- Cox16: Cox16<em1(IMPC)J>/Cox16<em1(IMPC)J>
- Taf12: Taf12<em1(IMPC)Mbp>/Taf12<em1(IMPC)Mbp>
- Mcmbp: Mcmbp<em1(IMPC)J>/Mcmbp<em1(IMPC)J>
- Coa5: Coa5<tm1b(KOMP)Wtsi>/Coa5<tm1b(KOMP)Wtsi>
- Mettl16: Mettl16<tm1b(KOMP)Mbp>/Mettl16<tm1b(KOMP)Mbp>
- Tmx2: Tmx2<tm1.1(KOMP)Vlcg>/Tmx2<tm1.1(KOMP)Vlcg>
- Dnm2: Dnm2<tm1.1(KOMP)Vlcg>/Dnm2<tm1.1(KOMP)Vlcg>; Dnm2<Rbc12>/Dnm2<Rbc12> PMID:28466468
- Zfp407: Zfp407<em1(IMPC)J>/Zfp407<em1(IMPC)J>
- Cdc5l: Cdc5l<em1(IMPC)J>/Cdc5l<em1(IMPC)J>
- Ier3ip1: Ier3ip1<em1(IMPC)J>/Ier3ip1<em1(IMPC)J>
- Atxn10: Atxn10<tm1b(KOMP)Wtsi>/Atxn10<tm1b(KOMP)Wtsi>
- Dppa1: Dppa1<tm1b(KOMP)Wtsi>/Dppa1<tm1b(KOMP)Wtsi>
- Znhit1: Znhit1<em1(IMPC)J>/Znhit1<em1(IMPC)J>
- Dusp12: Dusp12<em1(IMPC)Mbp>/Dusp12<em1(IMPC)Mbp>
- Rbm25: Rbm25<em1(IMPC)J>/Rbm25<em1(IMPC)J>
- Tars2: Tars2<tm1b(EUCOMM)Hmgu>/Tars2<tm1b(EUCOMM)Hmgu>
- Sox9: Sox9<Bbfc>/Sox9<Bbfc> PMID:26234751
- Psmc6: Psmc6<tm1b(KOMP)Wtsi>/Psmc6<tm1b(KOMP)Wtsi>
- Pold2: Pold2<tm1.1(KOMP)Vlcg>/Pold2<tm1.1(KOMP)Vlcg>
- Pop5: Pop5<em1(IMPC)J>/Pop5<em1(IMPC)J>
- Ccnb1: Ccnb1<tm1b(KOMP)Wtsi>/Ccnb1<tm1b(KOMP)Wtsi>
- Thbd: Thbd<tm1.1(KOMP)Vlcg>/Thbd<tm1.1(KOMP)Vlcg>
- Ifng: Ifng<tm1.1(KOMP)Vlcg>/Ifng<tm1.1(KOMP)Vlcg>
- Nsf (N-ethylmaleimide sensitive fusion protein): Nsf<tm1b(KOMP)Mbp>/Nsf<tm1b(KOMP)Mbp>
- Ndufa6: Ndufa6<em1(IMPC)Bay>/Ndufa6<em1(IMPC)Bay>
- Rgp1: Rgp1<tm1.1(KOMP)Vlcg>/Rgp1<tm1.1(KOMP)Vlcg>
- Uox: Uox<em1(IMPC)Ccpcz>/Uox<em1(IMPC)Ccpcz>
- Tpx2: Tpx2<em1(IMPC)J>/Tpx2<em1(IMPC)J>
- Pdss2: Pdss2<tm1b(EUCOMM)Hmgu>/Pdss2<tm1b(EUCOMM)Hmgu>
- Ercc3 (excision repair cross-complementing rodent repair deficiency, complementation group 3): Ercc3<tm1b(NCOM)Mfgc>/Ercc3<tm1b(NCOM)Mfgc>
- Atp5f1b: Atp5f1b<tm1b(EUCOMM)Hmgu>/Atp5f1b<tm1b(EUCOMM)Hmgu>
- B3galt6: B3galt6<em2(IMPC)Tcp>/B3galt6<em2(IMPC)Tcp>
- Snapc2: Snapc2<em1(IMPC)J>/Snapc2<em1(IMPC)J>
- Exoc1 (exocyst complex component 1): Exoc1<em1(IMPC)Mbp>/Exoc1<em1(IMPC)Mbp>
- Dhx15: Dhx15<em1(IMPC)Tcp>/Dhx15<em1(IMPC)Tcp>
- Orc1: Orc1<tm1b(KOMP)Wtsi>/Orc1<tm1b(KOMP)Wtsi>; Orc1<tm1a(KOMP)Wtsi>/Orc1<tm1a(KOMP)Wtsi>
- Mybl2: Mybl2<tm1.1(KOMP)Vlcg>/Mybl2<tm1.1(KOMP)Vlcg>
- Cdc23: Cdc23<em1(IMPC)J>/Cdc23<em1(IMPC)J>
- Coq8b: Coq8b<tm1b(EUCOMM)Hmgu>/Coq8b<tm1b(EUCOMM)Hmgu>
- Polr1g: Polr1g<tm1b(KOMP)Wtsi>/Polr1g<tm1b(KOMP)Wtsi>
- Arglu1 (arginine and glutamate rich 1): Arglu1<em1(IMPC)J>/Arglu1<em1(IMPC)J>
- Rnf20: Rnf20<tm1.1(KOMP)Vlcg>/Rnf20<tm1.1(KOMP)Vlcg>
- Sptssa: Sptssa<tm1b(KOMP)Wtsi>/Sptssa<tm1b(KOMP)Wtsi>
- Kat5: Kat5<tm1.1(KOMP)Vlcg>/Kat5<tm1.1(KOMP)Vlcg>
- Tasor: Tasor<MommeD6>/Tasor<MommeD6> PMID:24781204
- Ik: Ik<em2(IMPC)Kmpc>/Ik<em2(IMPC)Kmpc>
- Hspd1 (heat shock protein 1 (chaperonin)): Hspd1<em1(IMPC)J>/Hspd1<em1(IMPC)J>
- Rps19bp1: Rps19bp1<tm1.1(KOMP)Wtsi>/Rps19bp1<tm1.1(KOMP)Wtsi>
- Zfp236: Zfp236<em1(IMPC)Mbp>/Zfp236<em1(IMPC)Mbp>
- Zmiz2 (zinc finger, MIZ-type containing 2): Zmiz2<tm1.1(KOMP)Vlcg>/Zmiz2<tm1.1(KOMP)Vlcg>
- Zbtb34: Zbtb34<em1(IMPC)J>/Zbtb34<em1(IMPC)J>
- Top3a: Top3a<tm1b(EUCOMM)Hmgu>/Top3a<tm1b(EUCOMM)Hmgu>
- Prpf40a: Prpf40a<em1(IMPC)J>/Prpf40a<em1(IMPC)J>
- Orc2: Orc2<em1(IMPC)J>/Orc2<em1(IMPC)J>
- Cog8: Cog8<em1(IMPC)J>/Cog8<em1(IMPC)J>
- Sdha: Sdha<tm2b(KOMP)Wtsi>/Sdha<tm2b(KOMP)Wtsi>
- Rac1: Rac1<em1(IMPC)Mbp>/Rac1<em1(IMPC)Mbp>
- Mrpl3: Mrpl3<em1(IMPC)J>/Mrpl3<em1(IMPC)J>
- Atp6v0a1: Atp6v0a1<tm1b(EUCOMM)Hmgu>/Atp6v0a1<tm1b(EUCOMM)Hmgu>
- Rpain: Rpain<em1(IMPC)J>/Rpain<em1(IMPC)J>
- Polr3d: Polr3d<em1(IMPC)Tcp>/Polr3d<em1(IMPC)Tcp>
- Trappc11: Trappc11<em1(IMPC)J>/Trappc11<em1(IMPC)J>
- Wdr25: Wdr25<em1(IMPC)J>/Wdr25<em1(IMPC)J>
- Tada1 (transcriptional adaptor 1): Tada1<tm1b(KOMP)Wtsi>/Tada1<tm1b(KOMP)Wtsi>
- Prpf4b: Prpf4b<em1(IMPC)J>/Prpf4b<em1(IMPC)J>
- Gtpbp4: Gtpbp4<em1(IMPC)Tcp>/Gtpbp4<em1(IMPC)Tcp>
- Ddx6: Ddx6<em1(IMPC)Mbp>/Ddx6<em1(IMPC)Mbp>
- Mrps12: Mrps12<em1(IMPC)Bay>/Mrps12<em1(IMPC)Bay>
- Abce1: Abce1<tm1b(EUCOMM)Hmgu>/Abce1<tm1b(EUCOMM)Hmgu>
- Ipo7: Ipo7<em1(IMPC)Mbp>/Ipo7<em1(IMPC)Mbp>
- Glrx3: Glrx3<tm1.1(KOMP)Vlcg>/Glrx3<tm1.1(KOMP)Vlcg>
- Nol9: Nol9<em1(IMPC)J>/Nol9<em1(IMPC)J>
- Fastkd5 (FAST kinase domains 5): Fastkd5<tm1.1(KOMP)Vlcg>/Fastkd5<tm1.1(KOMP)Vlcg>
- Recql4: Recql4<tm1.1(KOMP)Vlcg>/Recql4<tm1.1(KOMP)Vlcg>
- Thoc1: Thoc1<em1(IMPC)Ccpcz>/Thoc1<em1(IMPC)Ccpcz>
- Ddx41: Ddx41<tm1b(KOMP)Wtsi>/Ddx41<tm1b(KOMP)Wtsi>
- Psmd2: Psmd2<em1(IMPC)J>/Psmd2<em1(IMPC)J>
- Pmm2: Pmm2<tm1b(EUCOMM)Hmgu>/Pmm2<tm1b(EUCOMM)Hmgu>
- Rpa1: Rpa1<tm1b(KOMP)Wtsi>/Rpa1<tm1b(KOMP)Wtsi>
- Mphosph10 (M-phase phosphoprotein 10 (U3 small nucleolar ribonucleoprotein)): Mphosph10<em1(IMPC)J>/Mphosph10<em1(IMPC)J>
- Clpx: Clpx<tm1.1(KOMP)Vlcg>/Clpx<tm1.1(KOMP)Vlcg>
- Yipf5: Yipf5<tm1b(EUCOMM)Hmgu>/Yipf5<tm1b(EUCOMM)Hmgu>
- Cfdp1: Cfdp1<em1(IMPC)J>/Cfdp1<em1(IMPC)J>
- Sacm1l: Sacm1l<tm1b(KOMP)Wtsi>/Sacm1l<tm1b(KOMP)Wtsi>
- Mthfd1: Mthfd1<tm2b(KOMP)Wtsi>/Mthfd1<tm2b(KOMP)Wtsi>
- Skic3: Skic3<em1(IMPC)Tcp>/Skic3<em1(IMPC)Tcp>
- Dnaaf2: Dnaaf2<tm1.1(KOMP)Vlcg>/Dnaaf2<tm1.1(KOMP)Vlcg>
- Daxx: Daxx<em1(IMPC)Mbp>/Daxx<em1(IMPC)Mbp>
- Atad5: Atad5<em1(IMPC)Bay>/Atad5<em1(IMPC)Bay>
- Rnmt: Rnmt<tm1b(KOMP)Mbp>/Rnmt<tm1b(KOMP)Mbp>
- Cwc22: Cwc22<em1(IMPC)Mbp>/Cwc22<em1(IMPC)Mbp>
- Ptcd3: Ptcd3<tm1.1(KOMP)Vlcg>/Ptcd3<tm1.1(KOMP)Vlcg>
- Nop10: Nop10<tm1.1(KOMP)Vlcg>/Nop10<tm1.1(KOMP)Vlcg>
- Slc30a2: Slc30a2<em1(IMPC)Tcp>/Slc30a2<em1(IMPC)Tcp>
- Nae1: Nae1<tm1b(EUCOMM)Wtsi>/Nae1<tm1b(EUCOMM)Wtsi>
- Cad (carbamoyl-phosphate synthetase 2, aspartate transcarbamylase, and dihydroorotase): Cad<em1(IMPC)Mbp>/Cad<em1(IMPC)Mbp>
- Naa50: Naa50<em1(IMPC)Mbp>/Naa50<em1(IMPC)Mbp>
- Pes1: Pes1<tm1b(EUCOMM)Wtsi>/Pes1<tm1b(EUCOMM)Wtsi>
- Pdcd7: Pdcd7<em1(IMPC)Mbp>/Pdcd7<em1(IMPC)Mbp>
- Med20: Med20<em1(IMPC)J>/Med20<em1(IMPC)J>
- Ptch1: Ptch1<tm1Mps>/Ptch1<tm1Mps> PMID:32702291
- Rrp1: Rrp1<em1(IMPC)Bay>/Rrp1<em1(IMPC)Bay>
- Rpl12 (ribosomal protein L12): Rpl12<em1(IMPC)Mbp>/Rpl12<em1(IMPC)Mbp>
- Dbr1: Dbr1<tm1.1(KOMP)Vlcg>/Dbr1<tm1.1(KOMP)Vlcg>
- Spc25 (SPC25, NDC80 kinetochore complex component, homolog (S. cerevisiae)): Spc25<em1(IMPC)J>/Spc25<em1(IMPC)J>
- Cox20: Cox20<em1(IMPC)Tcp>/Cox20<em1(IMPC)Tcp>
- Mon2: Mon2<em1(IMPC)J>/Mon2<em1(IMPC)J>
- Zc3h11a: Zc3h11a<em1(IMPC)Mbp>/Zc3h11a<em1(IMPC)Mbp>
- Thoc7: Thoc7<em1(IMPC)J>/Thoc7<em1(IMPC)J>
- Ndufs8: Ndufs8<em1(IMPC)J>/Ndufs8<em1(IMPC)J>
- Lmbrd1: Lmbrd1<tm1b(EUCOMM)Hmgu>/Lmbrd1<tm1b(EUCOMM)Hmgu>
- Srprb: Srprb<tm2b(EUCOMM)Hmgu>/Srprb<tm2b(EUCOMM)Hmgu>
- Cdk9: Cdk9<tm1.1(KOMP)Vlcg>/Cdk9<tm1.1(KOMP)Vlcg>
- Fxn: Fxn<em1(IMPC)J>/Fxn<em1(IMPC)J>
- Banp: Banp<em1(IMPC)J>/Banp<em1(IMPC)J>
- Zwint: Zwint<em1(IMPC)J>/Zwint<em1(IMPC)J>
- Ap1g1: Ap1g1<tm1b(EUCOMM)Hmgu>/Ap1g1<tm1b(EUCOMM)Hmgu>
- Clptm1: Clptm1<em1(IMPC)Tcp>/Clptm1<em1(IMPC)Tcp>
- Mrgbp: Mrgbp<em1(IMPC)J>/Mrgbp<em1(IMPC)J>
- Gapvd1: Gapvd1<em1(IMPC)Mbp>/Gapvd1<em1(IMPC)Mbp>
- Htt: Htt<em1(IMPC)H>/Htt<em1(IMPC)H>
- Mrpl44: Mrpl44<em1(IMPC)J>/Mrpl44<em1(IMPC)J>
- Get1: Get1<tm1.1(KOMP)Vlcg>/Get1<tm1.1(KOMP)Vlcg>
- Polr1d: Polr1d<em1(IMPC)J>/Polr1d<em1(IMPC)J>
- Sars1: Sars1<tm1.1(KOMP)Vlcg>/Sars1<tm1.1(KOMP)Vlcg>
- Brd4 (bromodomain containing 4): Brd4<tm1b(EUCOMM)Wtsi>/Brd4<tm1b(EUCOMM)Wtsi>
- Emc6: Emc6<tm1.1(KOMP)Vlcg>/Emc6<tm1.1(KOMP)Vlcg>
- Med17: Med17<tm1b(EUCOMM)Hmgu>/Med17<tm1b(EUCOMM)Hmgu>
- Fnta: Fnta<tm1b(KOMP)Wtsi>/Fnta<tm1b(KOMP)Wtsi>
- Sbno1: Sbno1<tm1b(EUCOMM)Hmgu>/Sbno1<tm1b(EUCOMM)Hmgu>
- Sdhaf2: Sdhaf2<em1(IMPC)J>/Sdhaf2<em1(IMPC)J>
- Sepsecs: Sepsecs<em1(IMPC)Tcp>/Sepsecs<em1(IMPC)Tcp>
- Rfc5: Rfc5<em1(IMPC)J>/Rfc5<em1(IMPC)J>
- Kri1: Kri1<em1(IMPC)J>/Kri1<em1(IMPC)J>
- Mipep: Mipep<em1(IMPC)Mbp>/Mipep<em1(IMPC)Mbp>
- Mtg1: Mtg1<em1(IMPC)Bay>/Mtg1<em1(IMPC)Bay>
- Nars2: Nars2<em1(IMPC)J>/Nars2<em1(IMPC)J>
- Zfp638: Zfp638<em1(IMPC)J>/Zfp638<em1(IMPC)J>
- Tsen54: Tsen54<em1(IMPC)J>/Tsen54<em1(IMPC)J>
- Prpf3 (pre-mRNA processing factor 3): Prpf3<tm1b(KOMP)Wtsi>/Prpf3<tm1b(KOMP)Wtsi>
- Yju2: Yju2<tm1b(KOMP)Wtsi>/Yju2<tm1b(KOMP)Wtsi>
- Dolk (dolichol kinase): Dolk<em1(IMPC)J>/Dolk<em1(IMPC)J>
- Ppp2r3c: Ppp2r3c<em1(IMPC)H>/Ppp2r3c<em1(IMPC)H>
- Exoc2: Exoc2<em1(IMPC)J>/Exoc2<em1(IMPC)J>
- Nup93: Nup93<em1(IMPC)Mbp>/Nup93<em1(IMPC)Mbp>
- Slc25a3: Slc25a3<tm1b(EUCOMM)Wtsi>/Slc25a3<tm1b(EUCOMM)Wtsi>
- Gart: Gart<tm1b(EUCOMM)Wtsi>/Gart<tm1b(EUCOMM)Wtsi>
- Cox19: Cox19<tm1b(EUCOMM)Hmgu>/Cox19<tm1b(EUCOMM)Hmgu>
- Stx3 (syntaxin 3): Stx3<tm1.1(KOMP)Vlcg>/Stx3<tm1.1(KOMP)Vlcg>
- Gtf2b: Gtf2b<tm1b(EUCOMM)Wtsi>/Gtf2b<tm1b(EUCOMM)Wtsi>
- Mtx2: Mtx2<em1(IMPC)J>/Mtx2<em1(IMPC)J>
- Acvr1: Acvr1<tm1.1(KOMP)Vlcg>/Acvr1<tm1.1(KOMP)Vlcg>
- Oxa1l: Oxa1l<em1(IMPC)Bay>/Oxa1l<em1(IMPC)Bay>
- Cdca5: Cdca5<tm1.1(KOMP)Vlcg>/Cdca5<tm1.1(KOMP)Vlcg>
- Ufsp2: Ufsp2<em1(IMPC)Mbp>/Ufsp2<em1(IMPC)Mbp>
- Ubtf (upstream binding transcription factor, RNA polymerase I): Ubtf<em1(IMPC)Mbp>/Ubtf<em1(IMPC)Mbp>
- Smg6: Smg6<em1(IMPC)Mbp>/Smg6<em1(IMPC)Mbp>
- Anapc13: Anapc13<tm2b(EUCOMM)Wtsi>/Anapc13<tm2b(EUCOMM)Wtsi>
- Ccdc59: Ccdc59<em1(IMPC)J>/Ccdc59<em1(IMPC)J>
- Fkbpl: Fkbpl<tm1.1(KOMP)Wtsi>/Fkbpl<tm1.1(KOMP)Wtsi>
- Mrpl12: Mrpl12<em1(IMPC)Tcp>/Mrpl12<em1(IMPC)Tcp>
- Top2a: Top2a<em2(IMPC)Tcp>/Top2a<em2(IMPC)Tcp>
- Cops8: Cops8<em1(IMPC)Ccpcz>/Cops8<em1(IMPC)Ccpcz>
- Rpap3: Rpap3<em1(IMPC)Mbp>/Rpap3<em1(IMPC)Mbp>
- Pmpcb: Pmpcb<tm1b(EUCOMM)Hmgu>/Pmpcb<tm1b(EUCOMM)Hmgu>
- Wdr12: Wdr12<tm1.1(KOMP)Vlcg>/Wdr12<tm1.1(KOMP)Vlcg>
- Tomm40: Tomm40<em1(IMPC)J>/Tomm40<em1(IMPC)J>
- Isy1: Isy1<em1(IMPC)J>/Isy1<em1(IMPC)J>
- Fzd2: Fzd2<tm1.1(KOMP)Vlcg>/Fzd2<tm1.1(KOMP)Vlcg>
- Rmp64: Nepro<tm1.1(KOMP)Vlcg>/Nepro<tm1.1(KOMP)Vlcg>
- Elp6: Elp6<em1(IMPC)J>/Elp6<em1(IMPC)J>
- Aggf1: Aggf1<Gt(PT036)Byg>/Aggf1<Gt(PT036)Byg> PMID:27522498; Aggf1<tm1Qkw>/Aggf1<tm1Qkw> PMID:27522498
- Rfk: Rfk<em1(IMPC)Mbp>/Rfk<em1(IMPC)Mbp>
- Psmg1: Psmg1<tm1b(KOMP)Wtsi>/Psmg1<tm1b(KOMP)Wtsi>
- Parg: Parg<tm2b(KOMP)Mbp>/Parg<tm2b(KOMP)Mbp>
- Nup153: Nup153<em1(IMPC)J>/Nup153<em1(IMPC)J>
- Luc7l3 (LUC7-like 3 (S. cerevisiae)): Luc7l3<em1(IMPC)J>/Luc7l3<em1(IMPC)J>
- Fbxo5 (F-box protein 5): Fbxo5<em1(IMPC)Mbp>/Fbxo5<em1(IMPC)Mbp>
- Dhx37: Dhx37<em1(IMPC)J>/Dhx37<em1(IMPC)J>
- Emg1: Emg1<tm1.1(KOMP)Wtsi>/Emg1<tm1.1(KOMP)Wtsi>
- Ascc2: Ascc2<tm1b(EUCOMM)Wtsi>/Ascc2<tm1b(EUCOMM)Wtsi>
- Atp1a1: Atp1a1<em1(IMPC)Ccpcz>/Atp1a1<em1(IMPC)Ccpcz>
- Nup155: Nup155<em1(IMPC)Mbp>/Nup155<em1(IMPC)Mbp>
- Pnn: Pnn<tm1.1(KOMP)Vlcg>/Pnn<tm1.1(KOMP)Vlcg>
- Timm22: Timm22<tm1b(KOMP)Wtsi>/Timm22<tm1b(KOMP)Wtsi>
- Ift88: Ift88<tm1.1Bky>/Ift88<tm1.1Bky> PMID:32702291
- Cep57l1: Cep57l1<tm1b(KOMP)Wtsi>/Cep57l1<tm1b(KOMP)Wtsi>
- Exoc8: Exoc8<tm1.1(KOMP)Vlcg>/Exoc8<tm1.1(KOMP)Vlcg>
- Sfpq: Sfpq<tm1.2Takea>/Sfpq<tm1.2Takea> PMID:29719248
- Timm13: Timm13<em1(IMPC)Tcp>/Timm13<em1(IMPC)Tcp>
- Taf13: Taf13<em1(IMPC)J>/Taf13<em1(IMPC)J>
- Eif4g2: Eif4g2<tm1b(KOMP)Wtsi>/Eif4g2<tm1b(KOMP)Wtsi>
- Nsa2 (NSA2 ribosome biogenesis homolog): Nsa2<em1(IMPC)Mbp>/Nsa2<em1(IMPC)Mbp>
- Mtg2: Mtg2<em1(IMPC)Bay>/Mtg2<em1(IMPC)Bay>
- Qars1: Qars1<em1(IMPC)Mbp>/Qars1<em1(IMPC)Mbp>
- Dmap1: Dmap1<tm1.1(KOMP)Vlcg>/Dmap1<tm1.1(KOMP)Vlcg>
